Organism: Homo sapiens
Source: Enrichr library Orphanet Augmented 2021
Set type: genes associated with a disease
Resource: http://www.orphadata.org/

Genes (101):
PPP1R16B CD79B ADGRG5 PTPRCAP VAMP1 SH3BP1 TMIGD2 ARHGAP9 CARMIL2 TNFRSF13C UBASH3A PDCD1 TMC8 CORO7 CCDC88B ACAP1 RASGRP2 DGKZ PIM2 SAP25 RNF166 ANTXRLP1 ZAP70 CD7 CD19
P2RX5 TBC1D10C LTB JAK3 PPP6R1 TTC24 CD247 FBXO41 ARHGAP45 ARRB2 MAP4K2 GRK6 SIT1 SEPTIN6 SEPTIN1 KLHDC4 SPOCK2 CXorf65 RASAL3 PASK SEMA4D SH2D2A WAS GFI1 SFI1
S1PR4 CORO1A TESPA1 KCNA3 KCNAB2 PIK3CD AGAP2 USP20 JAKMIP1 LCK LIME1 SH2D3C LINGO3 RNF44 NUP210 FMNL1 P2RY8 NCR3 PVRIG NLRP6 ICAM3 BLK GRK2 GRAP CD79A
GZMM LTA AKNA ARHGAP4 GPR174 CSK MAP4K1 LIMD2 SIPA1 FCHO1 KIF21B ATP2A3 ARHGEF1 TBX21 LRCH4 SSTR3 NLRC3 CR2 CYFIP2 IL9R ZNF831 DENND4B GMIP RGS14 CTC1
FAM117A

Gene list: Severe combined immunodeficiency due to CARMIL2 deficiency ORPHA:542301
